Organism: Bos taurus
Source: Gene Ontology annotations
Aspect: molecular function
Evidence codes: IBA biological aspect of ancestor; IEA electronic annotation; ISS sequence or structural similarity

Genes annotated directly (2):
- IMPDH1: enables, IEA; IBA
- IMPDH2: enables, IEA; ISS; IBA

GO term: IMP dehydrogenase activity
Catalysis of the reaction: inosine 5'-phosphate + NAD+ + H2O = xanthosine 5'-phosphate + NADH + H+.
Identifier: GO:0003938
Parent terms: is a oxidoreductase activity, acting on the CH-OH group of donors, NAD or NADP as acceptor
